Organism: Saccharomyces cerevisiae
Source: ChIP-Atlas target genes
Method: ChIP-seq peaks within 1 kb of the transcription start site, averaged over public experiments; at most 1,000 genes are listed

Genes ranked by mean peak score (1000):
YNR077C, YFL068W, YER190C-B, YML133C, YHR218W, YBL111C, YHL049C, YPR202W, YFL064C, YER189W, YRF1-8, YRF1-5, YRF1-1, YLR462W, YEL075C, YLR162W, YLR161W, YLR159W, YLR156W, RRT15, YLL066W-B, YRF1-7, YRF1-6, YRF1-3, YRF1-2,
SNQ2, YDR524C-B, SNA2, RBA50, AGE1, YKL096C-B, CWP2, ZPR1, YGR210C, GIC2, GPD1, UTR5, MTC7, HYP2, ANP1, YCR024C-B, PMP1, SSA1, ERD2, EFB1, MIT1, GCN4, VHR1, RGI2, MAM3,
GPD2, SRL1, ENV9, RPS27A, YCR108C, UBI4, RUB1, ENT4, YKR041W, UTH1, YOL166W-A, RPL2B, TEF2, TEF1, BTN2, HOG1, CCW12, RPL36B, YPR063C, ROX1, GTA1, IES6, GLY1, PCL1, SPO20,
SOK2, TYE7, YFR057W, WSC4, OCA5, GID8, GAT2, CLN2, BBP1, TCP1, CCT6, YJR146W, RPS4A, HMS2, CLN1, YOR342C, TEC1, MNN4, YPL257W-A, YML040W, YLR256W-A, YLR227W-A, YLR157C-A, YJR026W, YGR027W-A,
YER137C-A, YDR365W-A, YDR261C-D, SFG1, ERG25, YGR050C, FMP48, NUP2, SPO24, ZEO1, SHR5, MDY2, RPS24A, SED1, YPR137C-A, YJR028W, YAR010C, FKS1, YBL029W, YBL029C-A, PGK1, ADP1, PDR5, TKL2, HOR7,
MRX19, HSP78, YJR029W, YGR027W-B, LOT5, FAS1, HAP4, SIS1, LST8, DDR2, SCW10, FKS3, RPL36A, KCC4, CUP9, AGP1, GAG1, YLR406C-A, RPL31B, RPS1A, EXG1, YAH1, HXT3, NDL1, HAP1,
RPS16A, RPL13B, BBC1, SPT8, ERG3, GTO3, NAT4, MOT3, UTP6, RPS18A, YHR007C-A, SOD2, ERG11, URA1, HIS4, HHT2, HHF2, SKS1, RMI1, RPL15B, SDS23, OLE1, YGL007C-A, PMA1, YAP1,
ERG6, RPL1B, RPL1A, MRM2, YGL188C-A, RPS26A, COX4, ADR1, HSP42, ALD6, SSA2, POM33, TDH3, SPS4, SLM5, RPL42B, CHS7, SNF11, IPT1, MIM1, MDM38, LAG2, MNL2, SCM4, YPR158C-C,
YOL103W-A, YGR038C-A, YDR261C-C, UBC9, UBC5, TGL2, YOR192C-C, YER138W-A, RML2, LYS20, YER137C, PRY1, MCM3, ERG5, SMT3, SDH7, GNP1, PET9, SIS2, AIM29, VPS73, RPL28, RPL27A, RPS25B, FET3,
AAC1, BUR6, AFT1, RPL23A, SUR1, LCL1, TEM1, RPS1B, YDR365W-B, MGA1, YNL146W, AMK1, MFA2, YPL257W-B, YLR157C-B, YJR027W, YER138C, PSA1, CYT1, LSM5, FTR1, BUD31, SDH9, TRM13, MDH2,
HCM1, CSI2, PRE7, FUI1, REC8, HAA1, PDR16, PTP3, YNL042W-B, BOP3, SCW4, GAT1, FRS2, RPL24B, RPL26A, YOR072W-B, YOL103W-B, YML039W, SGO1, MBF1, BUD7, YPT1, TUB4, TUB3, TUB2,
TUB1, ACT1, SOL4, SKN1, YAR1, HSP82, RPL16B, RPL11A, PRE2, TPO1, YPR158W-A, YOR142W-A, YMR051C, YML045W-A, YGR161C-C, YER160C, YER159C-A, YDR316W-A, YDR098C-A, YBR012W-A, ECM30, DIF1, CAR2, YIR018C-A, YOR292C,
RPS10A, HSC82, NDE1, NUP192, AMN1, YGR109W-B, YGR109W-A, HTB2, HTB1, HTA2, CLB6, PGM2, PGM1, TMA10, NMA1, UBP9, RPL17B, ATG27, TIR1, YOR289W, SWC5, YJL028W, YJL027C, VPS53, BUD9,
DCD1, RPL19A, AAC3, YER158C, CDC42, ARG80, ARA2, PCL2, CYR1, CTK2, RAD16, CYC8, SLS1, RRN5, PUT1, YPR137C-B, YNL054W-A, MDJ1, HSP12, YKL183C-A, SES1, ATG31, YGL039W, YGR038C-B, PXR1,
RPL18A, VMA3, YPR158W-B, YML045W, YDR316W-B, THI4, MSB2, YDR262W, RHO5, SIM1, YLR227W-B, BDF1, LSM7, RPS19B, ELA1, YOR142W-B, YMR050C, SSA4, NAB3, GUP2, COA2, TRM12, SLM4, GIS4, ECM33,
SWI1, IRC15, RPI1, RHO3, YHR214C-C, YHR214C-B, RAD7, ESF1, RPS3, BMH1, ZTA1, ARO5, RPS11B, FMP23, YLR159C-A, YLR157C-C, YLR156C-A, YLR154C-H, RPS30A, RPS6B, RPS6A, VPS71, TSR4, YLR410W-B, YLR410W-A,
YGR161W-B, YFL002W-A, YDR034C-D, YDR034C-C, YDR034C-A, YCL019W, MNN1, FES1, PEX25, CAR1, RPS25A, YGR161C-D, YDR098C-B, NCE103, AHP1, YLR264C-A, RPS28B, RPL33B, DFR1, CIS3, ACO2, YDL009C, SRF1, RPL41B, ASI1,
APC11, TDA1, RNR4, HAS1, RPL27B, CYC3, CLN3, CUS2, MSN2, CCS1, PUT4, CIN1, VOA1, IXR1, RPL40B, MLP1, ECM15, YPR148C, TCM62, NCE102, YPR158C-D, YGR161W-A, YFL002W-B, YDR210W-B, YCL020W,
YBR012W-B, TIF4631, RPS7A, RKI1, RPS4B, STP4, SIT4, PPX1, DFP3, SAT4, CLB2, YOL107W, INO4, TIM10, ISA1, HSP104, THI20, FCF1, RPL35B, RPL35A, HIS2, TPO2, CBF2, ATG19, RPS26B,
COM2, YGR035W-A, YGR035C, CAX4, YDL022C-A, MLH2, GCD6, DIA3, SOP4, RPS14B, PDC1, HXT1, ENO2, ENO1, UTP22, PTR3, CDC14, RPT6, ALG13, YIL102C, IRA2, BCL1, YNL034W, NOT5, TAL1,
PDS5, ILV5, RAP1, PDR15, YOL019W-A, TOS7, PMP3, GCN20, DOT6, RPS9B, ARL1, ARF2, ARF1, URA4, RPL25, CLB1, URA10, RSM26, AIM25, PHM8, ARB1, PPT1, ASN2, TBS1, RPS2,
APD1, YLR108C, NDJ1, UBC8, UBC12, UBC11, SPT7, PUT7, YLR278C, DUR12, YNL018C, PUB1, RPL21A, PHO23, MCM1, ATP1, FBP1, GRX3, PDR1, ERG4, YKL063C, POP5, MSN4, MNL1, FUN19,
SER1, RPS30B, FYV12, RPS22A, AMD2, SCW11, RPA34, PMD1, KEX1, ARO8, MNT3, TEN1, RPS23B, NAT3, LOT6, MRPS35, MON1, YGR161W-C, RTS3, YAP6, SWM1, KRE6, ASF1, RPA14, HOM2,
CPR1, IAT4, UBA2, ICS2, ORM1, TYW3, RSR1, VMA6, RPL6B, RPH1, CCA1, YPR108W-A, UGO1, COG8, YOR192C-B, YDR261W-A, MSH4, RPL41A, FAR3, YMR046C, YMR045C, YBL005W-B, YBL005W-A, CIT1, RPS12,
VPH2, SBA1, KNH1, DIP5, TOS6, RPL18B, YOL155W-A, NPR3, TDA3, RPL7A, GLN1, PIR3, PIR1, YJR056C, RPC17, HIT1, MHF1, DUF1, ADH1, RBP95, SGT2, CIN5, TRX1, PRC1, MRP20,
LCB1, YFR035C, PHO4, CDC26, YGR146C-A, RPS31, ECL1, RPS23A, YOR302W, YGR117C, TOS3, MEC1, HSL7, CPA1, CKS1, UFO1, RPM2, YMR206W, PFK2, CRH1, YMR247W-A, RKR1, TIM13, YBR085C-A, RIB1,
HEK2, YHB1, UGA4, PHO81, YVC1, TCB1, YKT6, PEX1, GND2, COQ6, RPS0B, YML6, RPS17A, YKU70, RIT1, ACO1, YPL060C-A, YJL114W, YHL009W-B, YHL009W-A, CDC19, YOP1, OST5, MTC3, THI21,
ERV1, BNA1, YOR192C-A, PEX27, SLU7, RPL32, ROX3, ERG1, TIM9, ISU1, GIP3, YLR326W, RPL38, YKL068W-A, HES1, VIR1, PNC1, YDL007C-A, RPT2, GPM1, SSM4, UTP20, RPA135, SSE1, GAS1,
YLR412C-A, INA1, RPN4, RTA1, RPS0A, ARP10, PMP2, GTT3, PMT7, ERV15, RSB1, EMP24, SEC59, UTR2, GMC1, OAC1, YPL068C, YHP1, RGL1, PPN1, CWP1, RPL12B, YNL054W-B, POR1, RPL23B,
CLB5, YML054C-A, YML053C, YGK3, YHR175W-A, YHR173C, CTR2, TIP1, CLU1, TRF5, GTR2, SPO13, PRE1, RPL13A, STE6, KNS1, COX19, CBT1, YOX1, TSA1, PLB3, HTZ1, PHM7, YNL284C-B, YNL284C-A,
RPP1B, MDV1, CTS1, TDH2, HXK2, YME2, TPO4, SOM1, PRB1, PCM1, MOD5, SVP26, HYM1, HHT1, HHF1, FPT1, SBP1, RPL8A, PRY2, PCL5, RPL34B, PFS1, MMF1, RPL16A, RPL11B,
MRP13, GIR2, CTH1, YOR032W-A, HMS1, FRE8, YNG1, RPL3, RNR2, HKR1, PRM8, ERV14, YEH1, PUF3, QCR6, PHD1, YPR159C-A, GPH1, YHR033W, ISD11, YBR196C-B, YBR196C-A, PIL1, PGI1, FYV6,
MRH1, CMC4, ADY4, TIM21, RPL26B, GIS3, SEM1, AHA1, TIM23, RCF2, YJL077W-B, YJL077W-A, YAP3, PRY3, NET1, ICS3, YGR174W-A, CBP4, RPL39, CHO1, APS3, YIL055C, YIL054W, SUN4, RPL9B,
GPP1, EST3, MUP1, RPS9A, MRS3, SFK1, ASK1, NTC20, SPI1, PAM16, YKU80, MSP1, ATP25, MRPS8, AIM36, HXT5, YLL066C, SLO1, OCH1, ISC10, MIP6, YHM2, OM14, CUS1, BCH2,
RPL21B, MET17, MUD1, PYC1, BUD22, SLX8, RPS14A, BPH1, YOR394C-A, NCA3, RPL6A, RRP40, RIB4, YHL015W-A, RPS20, DUR3, APJ1, SEC10, FBA1, YDR170W-A, SEC7, RPL12A, STF1, RPS19A, YBR013C,
GRX7, YDR261W-B, MHO1, JJJ2, TPI1, RFT1, PIM1, HAP3, OYE3, DAP1, BLI1, BAP2, DPH6, MSS1, MRPL3, ERP2, YGP1, SPO73, ACA1, SOD1, ADO1, COG2, RPL31A, MSC6, GDS1,
BIO5, BIO4, BIO3, YMR265C, RSN1, KRE33, XBP1, SGA1, MPD1, URA2, RPL10, BUD20, YOR131C, OPT2, MYO2, MDM31, FRT1, EGD2, CMR3, RPL8B, FPS1, SET4, TRZ1, MTD1, ARF3,
YMR230W-A, RRP5, RPS10B, MIX23, ICY1, CHO2, HOF1, EIS1, YOL038C-A, RPS15, RPP2A, UPS2, PAN1, YNL134C, SGV1, CIT2, YLR297W, ATP14, RSF2, EFM3, ZWF1, TAD2, SVL3, SRP40, PTR2,
PHO85, KAR2, UGP1, AIM26, MRX18, SER3, PRP6, CAF40, TAH11, SSC1, SFP1, FMP25, DUS3, URA6, ATF2, CDC8, AQR1, TSR1, RPS29B, CSM2, RSM10, ENA1, LAC1, HMG1, CAP1,
YML100W-A, YJL047C-A, UBX6, TSL1, CUE4, RPS5, INP2, SPO12, MTC6, RPS8A, KAE1, HXK1, SNX4, MRPL10, PLB2, YAL037W, YAL037C-A, WSC2, POP3, SKG6, PEX28, RGS2, RRG1, RPS13, RPS7B

Factor: PGD1 (Pgd1p)
